Organism: Homo sapiens
Source: Alliance of Genome Resources disease annotations
Evidence codes: IAGP association of genotype and phenotype

Associated genes (1):
- CRY1 (cryptochrome circadian regulator 1): implicated, IAGP

Disease: delayed sleep phase syndrome
A sleep disorder characterized by an extreme evening preference, sleep-onset insomnia, and difficulty in awakening at the desired time.
Identifier: DOID:0111141
Synonyms: DSPD
Parent terms: is a advanced sleep phase syndrome
